# ankyrin-B-related cardiac arrhythmia

Organism: Homo sapiens
Source: DISEASES (Jensen lab), knowledge channel; confidence from 1 to 5

A heart disease characterized by a broad spectrum of cardiac arrhythmias including; bradycardia, sinus arrhythmia, delayed conduction/conduction block, idiopathic ventricular fibrillation, and catecholaminergic polymorphic ventricular tachycardia that has material basis in heterozygous mutation in the ANK2 gene on chromosome 4q25-q26.

Genes annotated directly (1):
- ANK2 (ankyrin 2): confidence 5, MedlinePlus

Identifier: DOID:0111700
Synonyms: ANK2-RELATED DISORDER; ankyrin-B syndrome
Parent terms: is a autosomal dominant disease; is a Cardiac Arrhythmias
